Organism: Homo sapiens
Source: ChEA3 tissue library, skin
Content: genes co-expressed with the factor in samples of this tissue

Co-expressed genes (300):
RAD23B, KIF5B, RB1, PRKAA1, UBP1, USP12, PI4K2B, KIF13A, RAB10, PRKAR1A, RAB6A, CANX, OSBPL8, RAB14, CMPK1, SMIM13, HNRNPK, SGPP1, TMEM123, CLINT1, CNOT6, ACTR3, CLCN3, MAP4K5, SPOPL,
PURB, TM9SF3, CUL3, ABCB10, EGLN1, OSBPL11, PPP1R2, CDK17, FZD6, AFTPH, STT3B, AP1AR, PLEKHF2, HIPK1, IQGAP1, GNG12, MTPN, MCMBP, STK24, CMTM6, YTHDC1, SRSF2, ADSS2, RNF11, FEM1B,
RPRD1B, IPMK, NPTN, CPEB2, LSM14A, GSK3B, POLR2M, PREPL, FAM91A1, GOLPH3, RWDD4, MTMR6, KIF21A, ZBTB6, NAB1, DYNC1LI2, TSPAN13, CFAP97, ZC3H11A, RALA, SIAH1, SRPK1, ACBD3, FIGNL1, RASA2,
GCH1, PCYT1A, LDLRAD3, MKRN1, PAQR3, DLG1, ZBTB18, C2orf69, YTHDC2, TMOD3, TMEM65, TMED2, YTHDF1, MIER3, HNRNPR, CSDE1, CUL4A, FAM199X, GPAT3, SLAIN2, HP1BP3, MBOAT2, ABCD3, HNRNPA3, DDX3X,
CD1A, GJA1, MOB1B, SLC22A3, XK, RNF149, PPP4R3A, ARHGAP12, DPP8, GTF2A1, RETREG1, MTMR1, FAM135A, MDFIC, CLPX, AP4E1, EFR3A, ASAP2, UBE4B, ERI2, OPA1, CD9, SLC19A2, PCMTD1, CHPT1,
SLMAP, SLC30A9, CD1E, NUDT4, ITPRID2, CD2AP, TANC1, TAPT1, CTDSPL2, TAF1, TARDBP, ASXL2, AFF1, OBI1, GALNT1, UBE3A, BCAP29, IL33, CH507-9B2.9, REST, PTPN12, PPP1R14C, KMT2E, CLEC2A, ARHGEF35,
PRRC1, BCL11B, RIMOC1, FBXO45, CLDN8, ENDOU, PCF11, CLDND1, SRRM1, PTPN11, OTUD1, ASB7, EMP1, RP11-569G9.7, CDC37L1, SHOC2, SLC7A1, SRSF1, HAL, PDCD4, SPIN4, PSMD5, SIPA1L3, MED13, LRRC1,
EMB, GABPA, ARL5A, ATP2C1, TIFA, PPP3CB, TUBGCP3, GRSF1, ID4, NOTCH2, NPY1R, TOMM70, PANK3, MBNL2, ANKRD46, HOOK3, GPD2, ZNRF2, CLCN4, SLC22A5, YTHDF2, RAP2A, BRWD3, RAB1A, NEBL,
PPM1B, RP11-493E3.1, DCK, ZBTB33, FBXW7, PLEKHA2, GRIP1, SERPINB13, TJP1, MTATP6P26, MAP3K2, CCL15-CCL14, ZBTB43, MSL2, ARAP2, GIPC2, RIOX2, TAB3, PPP2R5E, LMBRD2, KCTD3, SHTN1, KLF5, PEX13, GAN,
PLEKHA1, MYB, SLC71A2, SETD7, RELCH, NR1D2, FAM76B, PM20D2, CPS1, ZC2HC1A, PPP6C, VBP1, TMEM64, BTC, SH3BP2, CMTR2, AADACL2, P2RY14, DENR, ARHGAP29, KLRA1P, RORA, RALYL, PUM2, NAP1L2,
NEMP1, CCSER2, TRAPPC6B, AXIN2, CA13, SLC25A30, RNF6, ETV3, P2RY1, MAL2, ATP1B1, SLC49A4, MMD, C11orf71, EPS15, PJA2, COIL, PANK1, SCYL2, SPTBN1, TUSC1, HS2ST1, MPP7, EIF5, TPRG1,
TMX3, DOCK9, SUZ12, VPS36, RP11-35D5.4, NIPAL1, TAF4, ATF1, TMEM168, KLRF2, TET3, FBXO28, FOXQ1, ZFAND6, SLC28A3, MAT2B, NDUFA5, TMPRSS11GP, KDSR, CHRFAM7A, CDC50B, SMAD5, TNFRSF13C, CILK1, ZMYND11

Transcription factor: ZFP91 (ZFP91 zinc finger protein, atypical E3 ubiquitin ligase)
